Organism: Homo sapiens
Source: GenCC gene-disease validity submissions

Genes (1):
- ADGRG6 (adhesion G protein-coupled receptor G6): moderate (autosomal recessive, Ambry Genetics); strong (autosomal recessive, Labcorp Genetics (formerly Invitae)) PMID:25493288 PMID:26004201; definitive (autosomal recessive, G2P) PMID:26004201; strong (autosomal recessive, PanelApp Australia) PMID:26004201 PMID:30549416

Disease: lethal congenital contracture syndrome 9
Identifier: MONDO:0014670
